Gene set: Fracture of clavicle or scapula
Species: Homo sapiens
Database: Enrichr library PheWeb 2019
Set type: genes mapped to variants associated with a trait
Resource: http://pheweb.sph.umich.edu/

Genes (20):
BAZ2B, CCDC148, CD99, CHORDC1, CITED4, CSMD1, CTNNA2, GAREM1, GIPC2, GPM6B, IGF2BP2, KCTD12, MAGED1, NRXN1, PACSIN2, PRDM2, RPL3L, SPNS3, XG, YPEL5
